Curated Gene Ontology annotations of one organism
Evidence codes: EXP inferred from experiment

omega-amidase activity (molecular function, GO:0050152)
- yafV (Omega-amidase YafV): enables, EXP PMID:28373563

Organism: Staphylococcus aureus 04-02981
